ACKR3 (Homo sapiens): relations recorded in MSigDB transcription factor motif sets

ACKR3 has its expression controlled by AR; CRX; ESRRA; FOXJ2; LEF1; NHLH1; PITX2; SMAD3; TCF3; ZEB1; ZNF384.